Organism: Rattus norvegicus
Source: miEAA, GO Annotations indirect mature

microRNAs (1):
rno-miR-182

microRNA set: response to vitamin B2 (GO:0033274)
